properties
Homo sapiens, Harmonizome dataset GeneRIF Biological Term Annotations

Set type: biological term
Association: gene-biological term associations from literature-supported statements describing functions of genes
Measurement: association by literature curation

Genes (1312):
CCR2, CD6, TFRC, TNFSF10, KCNA2, PTN, SFTPA2, PRPF31, CEACAM16, CEACAM1, SKIL, MIR126, OSM, TNK1, MYO18A, SQSTM1, CAV1, UNG, AGXT, ARNT, HSPA1A, IL15, CAMK2D, RELA, ADGRG1,
CACNA1D, CLSPN, TRPM4, CYP27A1, TGFBI, MYO1B, PCNA, RECQL, SOX9, LIFR, RUVBL1, CD36, TNNI3, COBL, FOXP2, PDPN, BTC, GNPTG, HRG, APRT, RGS9, TRIP6, PRRX1, ENO1, MIR941-1,
OGT, FLI1, EREG, NFKBIA, SFRP4, TDG, CDC73, SMAD2, TSC2, F3, ERAS, MIR483, HGF, KCNE2, MIR1246, ACADM, P2RX4, TNNT1, SCO2, HRH3, FGFR2, NPHS1, SMO, GRIA1, GLRB,
RNF111, NR1D1, CSK, NR4A1, CXCL8, SPTBN2, ADRB3, HNF4A, CD4, CD40LG, DSCC1, CYP2R1, MEF2D, LGALS9, MBL2, CACNA1S, CDK12, SP1, IFNB1, HEBP1, SNCG, CDCP1, FOS, RAD54B, HRH4,
NAA40, CNTN1, TNXB, DSC2, SOX4, FGF2, GLS2, AHSG, ANXA9, GP1BB, PLIN3, PEBP1, HSPA4, FXYD2, ABCD3, CETP, ANGPT1, CYP3A4, KCND2, MYOC, SPAST, SIRT1, BLVRA, MIA, MICA,
GABRA4, ICOS, ALCAM, ABCC5, FCER2, NT5C3A, TMEFF2, CACNB2, MC3R, NPC1, GSTT1, MCIDAS, THRA, OPRM1, TECTA, HMGB1, GRPR, PARK7, VASP, OCLN, ZEB1, MME, RAB7A, TRAF2, PPARG,
HIC1, TAC4, HSD11B1, DES, MRPL10, PMEL, DPP4, AKR1A1, MIR489, SNCB, UTRN, SLC7A5, ANXA2, PIAS2, SLC24A2, MIR610, FUT4, SFRP1, CD24, SNAI1, DCN, CD247, PLAUR, PRL, MIRLET7C,
AQP5, E2F4, CYGB, SLC6A3, SLC3A1, HAPLN1, SFTPA1, MIR320C1, NGF, CDKN1B, IFNA1, SLC23A2, APOBEC3G, FXYD5, CISD1, IL7R, PRG2, IQGAP1, E2F1, SRRT, MYH14, NAP1L4, NPM1, VIM, APOBEC3A,
KCNQ3, ING4, CXCL6, PRKD1, BAK1, CHRNA6, TIAM1, GHRL, ACE2, BHMT, BST1, PKN1, TSHR, TRPM6, CCL21, ITGA6, ADRB2, ITPR2, MMP17, SERPINE2, RNLS, ANO1, TRA, CLC, CSF2,
MET, ATG16L1, GBA1, YBX1, CNTF, AQP4, HNRNPA1, FURIN, GATA4, GPR17, CITED1, ORAI1, MSH5, IL18, PRKAA2, ENOX1, CRIPTO, KPNA7, AMELX, EMILIN3, DHX58, APOC1, MMP3, FGF1, APLN,
NUCB2, SOD2, CRHR2, DNM1L, SLC13A2, CYP2J2, DGKA, CCNG2, AKT1, TRPM2, PF4, CTPS1, APOE, LY96, CCL2, AGT, HTL, DIO1, NR2F2, AGTR1, UCP3, STUB1, FKBP1A, ACTN3, NCK2,
MAPT, NOS2, ERVW-1, DARS2, POLK, AGTR2, TRIM5, ADAM33, TBP, MMP25, SLC26A5, TIGAR, DRD2, BRAF, DRD3, LPL, PLXNB1, TSPO, GRIN3A, GJA3, SELP, GJA4, DEFA5, RARA, HIF1AN,
SLC6A5, STMN2, ERN1, CBS, SCGB1A1, CACNA1C, FCGR3A, ITGB5, NUCLEOLIN, DCLK1, NGB, APOA2, FUCA1, HSPA14, LRSAM1, CBLN2, CALY, GMNN, HSD17B12, MYL9, GCG, SLC2A1, CD74, MYOCD, KLK2,
BAG3, RETN, HIF1A, SRGN, LITAF, NOTCH1, ATF4, KCNQ1, ADAMTS16, BCR, TET1, BMP7, AIMP1, JAG1, CLEC14A, TNFRSF6B, PIM1, P2RY12, NCR2, PRKCG, SHH, CHRM3, ITGA2B, ID1, IL1B,
PAK1, TF, SLIT2, GJA1, HLA-DRB1, DLGAP5, BST2, ERBB2, VIPR1, HK2, IDO1, SLC1A6, TSC1, NELL1, IAPP, CEBPB, A2M, HNRNPA3, FGF7, BCL2L12, FGF13, SAA1, GABRG2, UCHL1, SLC25A4,
FST, ABCA8, PRKAB1, GCK, ALDH1L2, HLA-G, CDS2, APOA4, PADI2, MIR221, TERT, MIR200C, CXCL11, COL4A6, FBH1, EIF4G1, CACNG2, PIK3CA, THBD, CA2, MYCN, GAST, MIR34A, H2BC21, CTSA,
PLG, SUMO1, CD55, MT3, NUP98, KCNIP2, CASR, MSI1, CNR1, ETV6, ESR2, SPEN, GEM, CHEK1, IDH1, VCL, PAH, P2RX7, CHRNB3, ALPL, RLN1, XRCC6, CCN4, ACHE, NRAS,
CRP, CBL, C5AR2, GRIK2, SEL1L, GRIN2A, IL6, TOP1, UBE2W, ABL1, GLRA1, SCARB1, BMX, MMP9, TXN, CPB2, PEX5, TECTB, GAS1, GPR18, LHCGR, TYROBP, HDGF, SLC8A1, BIN1,
DMTN, CD44, RPL22, CD1E, NR1H2, SELL, PBK, FOXF1, SOD1, GALNS, PRKN, REG4, IL33, AIF1L, MUC1, C1QC, RBM5, RHOA, SLC6A2, SLC1A3, CLDN9, BPIFA1, AXL, DEFA1, CCNE1,
AHCY, F2, NCALD, SMPD1, HTT, HMGN5, FAAH, NTN1, ERAP1, RB1, SLC2A3, PARP1, GRIN2B, IGF1, NOB1, SNCA, MELTF, TGFBR2, MIR106B, ALOX15, PACS2, LRRK2, NF2, MIR22, CDK4,
HVCN1, JAK3, MYH10, DEFB106A, KCNE1, GAPDH, API5, NCAM1, UGT1A1, CXCR3, LETM1, SFPQ, ROS1, CTSB, GLP1R, MMP14, LILRB3, S100B, ABCG2, SPDYA, IL22, GDF15, MIR335, UHRF1, ANGPTL7,
DEK, HBA1, NAP1L1, AHR, CLCN5, TMSB4X, GSTP1, NFKB1, CHIT1, HLX, DNA2, PRKCE, BLM, ORM1, DGKH, AFP, C1R, CFHR5, CES1, KCNJ2, PDIA3, RYR3, NDP, THBS1, CPN1,
INS, SELPLG, CDH2, KIF5A, NPPB, KCNIP4, LNPEP, RBMXL2, CCNB1, PKD2, FGF21, PON1, CUL1, GJC3, FBN1, MYBPC3, OPRK1, FDXR, LTF, CTSE, POU5F1, PCBD1, PYCARD, GJD3, EHMT2,
KDR, TP63, KCNG3, HBB, PPP2CA, POU3F2, HSD17B7, TLR3, MEST, PTH2R, KLK3, MYC, GABRA1, CHRNA7, CALML5, AKR1C3, EPAS1, CSF3R, FLT3, KCNA1, IGF2R, ABCB1, ELL3, BUB1, PDXK,
DSPP, ALK, MTMR3, MAOA, F2R, ADIPOQ, GPNMB, EPHA2, PLAT, IL17A, PSAP, LDLR, PLA2G4C, CDKN1C, BIRC2, SRC, MUC4, AGO3, ADD1, OLR1, ACTN4, ST8SIA1, SPP1, NONO, PKM,
RUNX2, VTN, GRIK1, XRCC5, MIR29C, EGF, TRAF3, NOS3, RNASET2, RECK, CABP1, STS, PNPLA6, MYL7, UBE3A, KCNJ12, SLC2A12, RAD51, MAOB, BSG, GABARAP, PTPRC, LMAN1, NCOR2, ADAR,
PTGFR, MIR29A, CLIC1, ADNP, WNT5A, LMNA, SELE, PODXL, PECAM1, CHRM4, FHIT, C1QA, ARHGEF17, HTRA2, TACR1, CHRM1, MUC16, AMBP, COMMD1, NUDT9, ALDH3A1, KLK4, IL6ST, FMR1, DNMT3B,
S1PR5, VWF, MYO1A, RCC1, SMARCB1, ADAM12, MCOLN1, TMEM183A, DPP6, EPSTI1, GAL, EPCAM, ZMYND11, MIF, ABCC1, ACT, PRKD3, MDM4, PF4V1, ATOX1, ITGAV, KATNA1, RAP2C, EGFR, UCP2,
ADH5, CCR5, SHC1, MTDH, ATP2B1, VCP, IL24, PML, PHACTR1, NDOR1, AFF1, MIR378A, APOC3, BCL2L1, PCSK1N, HPSE, CFTR, SEMG1, TAS1R3, ENAH, MTOR, MECOM, ITSN1, BNIP3, MT-TM,
SCN5A, CTLA4, MEF2C, MAP2K1, IGFBP3, NEU1, RPA1, SFTPD, RNASE3, ACADSB, PIN1, YES1, MS4A1, MYO1C, CFB, NFIC, FGF18, TERC, BCL2, SERPINC1, SYK, HSPA5, ADAM17, XIAP, KLRK1,
B2M, SLC26A9, CDH1, CLCNKB, CDS1, STIM1, TTN, DKK1, TNFRSF1B, RHEB, PNPT1, CTPS2, IFNG, BDNF, ATP1A1, KARS1, P4HA3, MYOM1, MMP2, NR3C2, IRF3, MIR30C1, ALOX12, SPARC, ITGA2,
CAMP, GRN, POLR3H, NQO1, CXCL5, GPR183, TGFB3, PRELP, TLR4, MTRR, BACE2, CCL5, AGRP, NPSR1, MCOLN3, CPOX, ARL6, CD244, BMP4, PSIP1, EGLN1, GJB2, MGST2, LVRN, PRKCB,
RASSF6, FMNL3, PIAS3, PRKG1, TMX4, GABBR1, KCMF1, FCGRT, GNRH2, ACKR2, NR1H3, TICAM1, COL5A1, TG, PITX2, TCF7L2, PLCB2, PKD1, S1PR1, CNR2, ATP7A, ADM, SAMD9, MIR146B, ELN,
DICER1, APEX1, EZR, CRYGD, TWIST2, RUNX1, CASP8, BEX2, TGM2, MIR142, ADAMTS1, HTR4, AQP1, ATG4A, RHOU, PTTG1, XYLT2, KRAS, SLPI, PDE4D, BRCA1, MYD88, TNNC1, KDM6B, DMPK,
PPP1CA, DLG1, SLC34A3, GHRHR, MIR199A1, CD9, FXYD3, PKN2, CP, RLN2, MAP2K2, CHRNA4, ESR1, MMP13, TMPRSS6, AURKB, TPSAB1, NDE1, PDCD1, COL7A1, FOXP3, MIR195, HFE, COL1A1, PPARA,
NUCB1, TIMP3, HBA2, MDM2, CADM1, FOXD3, PLCD1, HMOX1, TP53, SFTA2, LIPC, ERP29, AICDA, NRG1, PROC, FXYD1, C1QB, CDH3, CHUK, CCL28, CAMTA1, ATF3, TXNDC5, ITGB1, SLC4A1,
PACSIN1, CXCL12, DUSP6, GZMK, POU4F2, TAGLN, ADK, PPARGC1A, ADD3, DRD1, CYP2D6, GABRB2, ADAMTS12, EFNA1, GLYAT, AFM, MMP1, IGF2BP1, H19, MIR193B, UBE2L3, PLAU, IGF1R, CLN3, PSEN1,
SOX2, LYZ, PSCA, ATXN3, TRPV5, TYR, TP73, CDK2, ANPEP, SMAD6, COL1A2, DPP7, IL15RA, SGK1, JAK2, SLC37A4, COL19A1, SFMBT1, MCRS1, NCS1, MST1, ANGPTL2, SLC34A1, GIMAP4, NALCN,
F10, CACNA1F, CD209, PAK5, PNLIPRP2, CNGB3, ANXA1, CD19, FGFR1, CCL7, TRIM32, ALDH2, ARTN, CTNND1, CALCA, TNFRSF1A, HMGA1, SDCBP, BCAR1, CDH5, ITPR1, IRAK4, CBR3, CTCF, TWIST1,
TARDBP, ITGAM, TOR1A, GLIS2, PROM1, KCNA3, CALR, SNAI2, CCNK, PRKCD, NUP214, PDCD1LG2, S100P, HRAS, TTR, CACNA1A, CXCL10, PRKCA, GJA5, ITGB2, C1S, NOVA1, AGPAT5, CRYAB, PDCD6IP,
XPO1, ANG, BGN, FXN, CHRNB2, PDE8A, ACTN1, ATP1B1, CLU, KCNMA1, PGR, MIR1247, ACE, CYP2E1, TRB, VDAC1, ITGA1, SLC22A5, SOX10, FAAH2, TOX4, LGALS1, DNASE1, HLA-B, FABP7,
KIF1B, CD200, RARB, AKR1B1, CETN2, ITPR3, ALB, LILRB1, ETS1, CABP4, CCND1, SLCO1B1, SPRR3, SCN9A, ADAMTS18, LGALS3, NTS, ARHGAP6, TIMP1, LEP, DHFR, IL13, FABP4, TRAT1, HMGA2,
MIR520G, CCR1, CTNNB1, TH, FOXO6, POLH, IDH2, LPA, GPR55, AGER, BIRC5, TNF, LTB4R, DNAJB11, CD274, GKN1, MFGE8, COL4A1, KIT, HBZ, PTGS2, AMPH, SCT, MARCHF1, CD1B,
IL10, KLRB1, LCN1, ICAM2, SLC19A1, IGF2, CHRNB4, MIR888, FN1, AR, CHRM2, DSG3, ABCA5, MLLT10, IL2RA, AMPD1, SLC4A4, HOXB7, PKN3, CXCL9, BPI, NAGS, ATXN2, CBFA2T3, TPH2,
HTR3B, MAP1LC3A, MIR199A2, XPC, SLC13A4, NPY1R, NAT1, GLUD2, RAMP1, PLA2G2A, SAMHD1, KCNH2, F9, POSTN, MSH4, PXDN, TPH1, XRCC1, SLC16A2, TGFB1, THAP7, SP3, SERPINE1, NPFFR2, KRT20,
FCER1A, SELENOS, KITLG, LCN2, PAEP, CRYAA, MECP2, ELF5, CMBL, PPP1CB, MITF, DNMT1, LGALS3BP, CFH, GLIPR2, AGPAT3, HBEGF, FEN1, PI3, SCN1A, PIK3CD, EPO, MT1F, TRPA1, PRKCZ,
FLT3LG, NANOGP8, LRP6, MIR517C, CD99, ABI1, IL27RA, F2RL1, OSMR, NCOR1, CLDN6, HESX1, SPAM1, HTR3A, MPO, APP, CNGA3, MYH9, APH1A, CD82, FLNA, RAC1, TLR9, FUS, KMT2A,
MDK, CBX5, WNT7A, F7, FBXW7, TPM1, DAG1, GRIA3, CCNA2, HSPB8, SEPTIN4, HRH1, GRM2, HLA-DQB1, KCNIP3, IFIH1, SLC27A3, IGHA1, MAPK1, SMG6, CD34, PTRH2, ADA, DRD5, NOXA1,
YWHAZ, ILK, REST, PIR, DSG2, CYP19A1, ELMOD3, TAS1R1, GLI2, GJB6, ATP7B, PRNP, PLA2G4A, YAP1, CD93, ME2, SLBP, DGAT1, MC4R, IRF7, APOA5, SERPINA1, MAP3K3, NANOG, VAV2,
CDKN1A, CXCR4, VEGFA, CLDN7, SIGLEC6, CXCL14, PXN, ACKR3, GPR119, ETFB, MYB, CD207, VKORC1, PTEN, KCNK3, CACNA1H, SERPINI1, CCN3, CHST8, ITGB3, COL3A1, OARD1, TRPC3, PTH1R, DMD,
ALDH4A1, ROR2, LECT2, LRIG1, MAD2L1, CASQ2, MIR21, PROS1, NUAK2, HOXA13, LXN, PRKCQ, SERPINF1, PTX3, CR2, ITGA5, STK11, CYP1B1, MISP, LALBA, TRPV6, SBDS, MARK4, MAP3K11, SP100,
APOA1, RRM2B, NR3C1, GRIN2C, TSG101, DCLRE1C, IL32, STAT3, SMUG1, GP1BA, ADAT2, ADAM15, KCNQ2, GOLPH3, RPE65, MYOT, C3, IKZF1, VHL, MC1R, ADAMTS5, KRT18, TGFB2, TLR8, S100A4,
HSPB6, RALBP1, CYP1A2, AK4, MYO6, HP, WASF3, GABRB3, RARG, HTR1A, IDE, PIN4
